Relations of Homo sapiens DENND2D in curated interaction databases, through Pathway Commons

DENND2D interacts with ACIN1 (IntAct/BioGRID) [PMID 28514442]; AFF4 (IntAct/BioGRID) [PMID 26186194, 28514442, 33961781]; BAG3 (BioGRID) [PMID 33961781]; BRD2 (IntAct/BioGRID) [PMID 26186194, 28514442, 33961781]; C1orf35 (BioGRID) [PMID 26186194]; C1orf52 (IntAct/BioGRID) [PMID 26186194, 28514442, 33961781]; COIL (BioGRID) [PMID 26186194]; CWC22 (IntAct/BioGRID) [PMID 26186194, 28514442, 33961781]; ELL (IntAct/BioGRID) [PMID 26186194, 28514442, 33961781]; EPB41L5 (IntAct/BioGRID) [PMID 26186194, 28514442, 33961781]; ESR1 (IntAct/BioGRID) [PMID 31527615]; FAM9B (IntAct/BioGRID) [PMID 25416956]; FBXL19 (IntAct/BioGRID) [PMID 26186194, 28514442, 33961781]; FBXW2 (BioGRID) [PMID 35831314]; GPBP1 (BioGRID) [PMID 33961781]; GRPEL1 (IntAct/BioGRID) [PMID 26186194, 28514442, 33961781]; HNRNPLL (BioGRID) [PMID 34133714]; HSPA1A (BioGRID) [PMID 26186194]; HSPA1B (BioGRID) [PMID 26186194]; HSPA1L (BioGRID) [PMID 26186194]; HSPA4 (BioGRID) [PMID 26186194, 33961781]; HSPA7 (BioGRID) [PMID 26186194]; HSPA8 (IntAct/BioGRID) [PMID 26186194, 28514442, 33961781]; HSPA9 (IntAct/BioGRID) [PMID 26186194, 28514442, 33961781]; MLLT1 (IntAct/BioGRID) [PMID 28514442, 33961781].
DENND2D interacts with MLLT3 (IntAct/BioGRID) [PMID 26186194, 28514442, 33961781]; MYPN (BioGRID) [PMID 22939629]; NOLC1 (IntAct/BioGRID) [PMID 26186194, 28514442, 33961781]; PNN (IntAct/BioGRID) [PMID 26186194, 28514442, 33961781]; PPIL4 (BioGRID) [PMID 35831314]; RBIS (BioGRID) [PMID 35831314]; RNPS1 (IntAct/BioGRID) [PMID 26186194, 28514442]; RPS27A (BioGRID) [PMID 30021884]; RTF1 (IntAct/BioGRID) [PMID 26186194, 28514442, 33961781]; SRRM2 (IntAct/BioGRID) [PMID 28514442]; TCOF1 (IntAct/BioGRID) [PMID 26186194, 28514442, 33961781]; TPP2 (IntAct/BioGRID) [PMID 26186194, 28514442, 33961781]; UBA52 (IntAct/BioGRID) [PMID 30021884]; UBB (BioGRID) [PMID 30021884]; UBC (BioGRID) [PMID 30021884].